MPT_INCREASED_THYROID_ADENOMA_INCIDENCE
Mus musculus, MSigDB 2026.2.Mm, tumour phenotype ontology

greater than the expected number of a benign epithelial neoplasm with a glandular organization arising in the thyroid gland, occurring in a specific population in a given time period

Exact source: MP:0003496

Members (5):
Ret, Men1, Ccdc80, Pten, Nbn
